Cell type: Mesenchymal stromal cell, Placenta
Species: Homo sapiens
Database: CellMarker 2.0
Cell Ontology: CL:2000061
Papers: Mesenchymal stromal cells isolated from gestationally diabetic human placenta exhibit insulin resistance, decreased clonogenicity and angiogenesis. Placenta 2017 (PMID 29108631)
Tissue: Placenta
Condition: normal

Marker genes (5):
- THY1 (Thy-1 cell surface antigen): reported as CD90; experiment (PMID 29108631)
- HLA-DR: experiment (PMID 29108631)
- CD34 (CD34 molecule): experiment (PMID 29108631)
- ENG (endoglin): experiment (PMID 29108631)
- PTPRC (protein tyrosine phosphatase receptor type C): reported as CD45; experiment (PMID 29108631)
